Organism: Homo sapiens
Source: DisGeNET, curated associations
Class: Mental or Behavioral Dysfunction

Associated genes (6):
- C9 (complement C9): score 0.30; CTD; 1 papers
- CES1 (carboxylesterase 1): score 0.30; CTD; 1 papers
- PENK (proenkephalin): score 0.30; CTD; 1 papers
- TTC9 (tetratricopeptide repeat domain 9): score 0.30; CTD; 1 papers
- NAV3 (neuron navigator 3): score 0.30; CTD; 1 papers
- BMPER (BMP binding endothelial regulator): score 0.30; CTD; 1 papers

Disease: Opiate Abuse
UMLS: C4551628
